# PD229099

Organism: Homo sapiens
Source: Probes & Drugs

Targets (14):
- ALDH1A1 (aldehyde dehydrogenase 1 family member A1): biochemical pActivity 4.7
- GAA (alpha glucosidase): biochemical pActivity 4.35
- KMT2A (lysine methyltransferase 2A): biochemical pActivity 4.62
- MAPT (microtubule associated protein tau): biochemical pActivity 5.0
- MCL1 (MCL1 apoptosis regulator, BCL2 family member): biochemical pActivity 5.36
- MEN1 (menin 1): biochemical pActivity 4.62
- NPC1 (NPC intracellular cholesterol transporter 1): biochemical pActivity 6.5
- POLB (DNA polymerase beta): biochemical pActivity 4.25
- RAB9A (RAB9A, member RAS oncogene family): biochemical pActivity 6.1
- RECQL (RecQ like helicase): biochemical pActivity 4.5
- SKA: biochemical pActivity 5.75
- SMN1 (survival of motor neuron 1, telomeric): biochemical pActivity 6.3
- TGR: biochemical pActivity 4.35
- THRB (thyroid hormone receptor beta): biochemical pActivity 4.25
